# hypomyelinating leukodystrophy 16

Organism: Rattus norvegicus
Source: Alliance of Genome Resources disease annotations
Evidence codes: IEA electronic annotation

A hypomyelinating leukodystrophy characterized by onset of hypotonia, nystagmus, and mildly delayed motor development in infancy that has material basis in heterozygous mutation in the TMEM106B gene on chromosome 7p21.

Associated genes (1):
- Tmem106b (transmembrane protein 106B): implicated via orthology, IEA based on TMEM106B (Hsa)

Identifier: DOID:0070405
Synonyms: HLD16; TMEM106B-RELATED CONDITION
Parent terms: is a autosomal dominant disease; is a hypomyelinating leukodystrophy
